Organism: Homo sapiens
Source: Harmonizome dataset GeneSigDB Published Gene Signatures
Set type: PubMedID
Association: gene-PubMedID associations by PubMedID of publication reporting gene signature
Measurement: association by data aggregation

Genes (16):
- CCT3 (chaperonin containing TCP1 subunit 3)
- ARL6IP6 (ARF like GTPase 6 interacting protein 6)
- USP1 (ubiquitin specific peptidase 1)
- CHRNB4 (cholinergic receptor nicotinic beta 4 subunit)
- SLC30A3 (solute carrier family 30 member 3)
- TTYH3 (tweety family member 3)
- FOXA2 (forkhead box A2)
- FAIM (Fas apoptotic inhibitory molecule)
- CIRBP (cold inducible RNA binding protein)
- GLP1R (glucagon like peptide 1 receptor)
- TPM3 (tropomyosin 3)
- ZNF565 (zinc finger protein 565)
- INSM1 (INSM transcriptional repressor 1)
- STOML2 (stomatin like 2)
- OPCML (opioid binding protein/cell adhesion molecule like)
- ARRDC2 (arrestin domain containing 2)

Gene list: 19855078-TableS3a
Study: PMID:19855078
Link: http://genesigdb.org/genesigdb/signaturedetail.jsp?signatureId=19855078-TableS3a
